Organism: Homo sapiens
Source: Harmonizome dataset Pathway Commons Protein-Protein Interactions
Set type: interacting protein
Association: protein-protein associations from low-throughput or high-throughput protein-protein interaction data
Measurement: association by data aggregation

Genes (25):
- APP (amyloid beta precursor protein)
- CUL7 (cullin 7)
- DDX28 (DEAD-box helicase 28)
- ERLEC1 (endoplasmic reticulum lectin 1)
- HNRNPU (heterogeneous nuclear ribonucleoprotein U)
- MRPL12 (mitochondrial ribosomal protein L12)
- MRPL13 (mitochondrial ribosomal protein L13)
- MRPL23 (mitochondrial ribosomal protein L23)
- MRPL3 (mitochondrial ribosomal protein L3)
- MRPL32 (mitochondrial ribosomal protein L32)
- MRPL38 (mitochondrial ribosomal protein L38)
- MRPL39 (mitochondrial ribosomal protein L39)
- MRPL40 (mitochondrial ribosomal protein L40)
- MRPL41 (mitochondrial ribosomal protein L41)
- MRPL49 (mitochondrial ribosomal protein L49)
- MRPL51 (mitochondrial ribosomal protein L51)
- MRPL55 (mitochondrial ribosomal protein L55)
- MRPL58 (mitochondrial ribosomal protein L58)
- NPM1 (nucleophosmin 1)
- RPS18 (ribosomal protein S18)
- SUCLG1 (succinate-CoA ligase GDP/ADP-forming subunit alpha)
- SUCLG2 (succinate-CoA ligase GDP-forming subunit beta)
- TMEM177 (transmembrane protein 177)
- TSR1 (TSR1 ribosome maturation factor)
- UBC (ubiquitin C)

Gene set: MRPL52
mitochondrial ribosomal protein L52. Mammalian mitochondrial ribosomal proteins are encoded by nuclear genes and help in protein synthesis within the mitochondrion. Mitochondrial ribosomes (mitoribosomes) consist of a small 28S subunit and a large 39S subunit. They have an estimated 75% protein to rRNA composition compared to prokaryotic ribosomes, where this ratio is reversed. Another difference between mammalian mitoribosomes and prokaryotic ribosomes is that the latter contain a 5S rRNA. Among different species, the proteins comprising the mitoribosome differ greatly in sequence, and sometimes in biochemical properties, which prevents easy recognition by sequence homology. This gene encodes a 39S subunit protein which has no bacterial homolog. Multiple transcript variants encoding different protein isoforms were identified through sequence analysis. [provided by RefSeq, Jul 2008] (NCBI Entrez Gene Database, 122704)
Link: http://www.ncbi.nlm.nih.gov/gene/122704
